Organism: Homo sapiens
Source: Enrichr library huMAP
Set type: proteins that physically interact with the named protein or belong to its complex
Resource: http://proteincomplexes.org/

Genes (9):
- STRN (striatin)
- STRIP2 (striatin interacting protein 2)
- STRIP1 (striatin interacting protein 1)
- STRN3 (striatin 3)
- PPP2CB (protein phosphatase 2 catalytic subunit beta)
- MOB4 (MOB family member 4, phocein)
- SIKE1 (suppressor of IKBKE 1)
- CTTNBP2NL (CTTNBP2 N-terminal like)
- SLMAP (sarcolemma associated protein)

Gene set: FGFR1OP2
